Gene list: hsa-miR-18b-5p
Species: Homo sapiens
Database: Harmonizome dataset MiRTarBase microRNA Targets
Link: http://mirtarbase.mbc.nctu.edu.tw/php/detail.php?mirtid=MIRT000702
Set type: microRNA
Association: target gene-microRNA associations from low-throughput or high-throughput microRNA targeting studies
Measurement: association by data aggregation

Genes (17):
CDCA5, COX7B, CUX1, DPM1, ESR1, GIGYF1, MDM2, NCKAP1, PGAP6, PITPNA, RBMS2, RNF4, TIMP3, VTI1A, WAC, ZC3H18, ZFYVE26
